# SNU-201

Organism: Homo sapiens
Source: Enrichr library DepMap WG CRISPR Screens Broad CellLines 2019
Set type: genes whose CRISPR knockout reduces the fitness of a cancer cell line
Resource: https://depmap.org/

Genes (219):
METTL23 ARMC6 EIF3J GGT1 VPS37C LENG1 FAAP20 LTB4R2 CCDC6 USP17L5 ARHGAP23 SCAF4 SMCHD1 SNRPA EXT2 XYLT2 GEMIN2 SPTSSA HEATR3 DLGAP5 RNASEH2A PDGFRA CTAGE9 POLR1G GGNBP2
SNRPB2 GPAT2 CEP55 KRT17 NUFIP1 INTS12 FGFR1OP2 LMNA SEC23IP UPF3A KHDC4 PNPLA6 DGKE ABHD17A PRPF39 DCAF15 TRAPPC13 ZC3HC1 LIN52 GPATCH1 SACS LUC7L2 RBX1 UBAP2L TRMU
INS RNF41 PGBDF SLC25A18 COX11 MYB TNPO1 TROAP GABPB1 MED31 ZNF174 CCND3 EXOC2 OR1E2 SOX10 KMT2D WDR54 CDC25B EAPP WHAMM RANBP3 TRIR WDR83 RPP25L CTC1
PTMA OVCA2 SCNM1 CNEP1R1 PRODH PRAMEF5 YPEL1 JOSD1 KIF18B DGCR8 MCM10 ATP5MG DGCR6 OSBP H2BC18 ITGAV BICDL2 CCDC137 SSB PDCD6IP PRDX1 RBM23 DPPA5 EED GTF3C3
ANKRD11 GON4L MAD2L1BP H2BC21 CYFIP1 SOX9 PFDN4 GET4 ACTG1 CCDC144NL GPHRA CTDNEP1 SYNPO2L C3orf38 SYT15 LLPH SNAP29 RSAD1 FBXO47 IGSF3 DTD2 FCGR1BP KCTD10 PLEKHN1 OPA1
MXRA7 WBP4 GTSE1 SLC3A2 AGBL4 TBC1D28 HCRTR1 ATP5MC1 IMPDH1 PCNX3 NGDN CYP4F2 LARP1 SDHAF1 UBE2S CCDC43 H3-3B ABCB10 NUP58 ARPP19 LIMS1 CSDE1 HERC2 SETD5 GJD4
SYVN1 MAEA CEP152 RELA RAC3 NSUN4 DERL2 EIF5AL1 E2F3 ZNF335 EIF4E2 FUBP1 FABP5 RPL26L1 H2BC15 ZNF511 MTRNR2L1 TEPSIN SLC35B2 DNMT1 HAPLN4 TWF1 MOK CKAP2 TRMT61A
LIN54 API5 KIF20A PARN MINDY2 CNOT11 STRA13 NPM3 TVP23C PPP1R14B CPAMD8 MZT2A JUN LTBP3 GPR137C FOXL2 ADNP ELMO2 KCNJ4 NEMF NAGLU DROSHA DPF2 APC EPC2
MYCBP UBE2O NDUFB7 TMEM127 ALG12 PRKAR1A RANBP1 EEF1E1 MIMS1 DAZAP1 BCCIP MZF1 KIF2C CSH2 MEAF6 SLC16A5 TRNP1 STN1 TMED10
